# regulation of signaling

Organism: Bos taurus
Source: Gene Ontology annotations
Aspect: biological process
Further genes annotated only to more specific terms: 2021
Evidence codes: IBA biological aspect of ancestor; IEA electronic annotation

Any process that modulates the frequency, rate or extent of a signaling process.

Genes annotated directly (1):
- MTURN (maturin, neural progenitor differentiation regulator homolog): involved in, IBA

Genes annotated directly: involved in, IEA (13):
GSG1L, PRL, ITSN1, LIF, PLK3, HIP1, NEURL1, CBLC, CBL, CBLB, NEDD4, LMO7, OSM

Identifier: GO:0023051
Parent terms: is a regulation of biological process
Regulates: regulates signaling
Child terms with annotated genes: regulation of receptor recycling (10); regulation of signal transduction (1768); positive regulation of signaling (963); negative regulation of signaling (788); regulation of hormone secretion (98); regulation of Wnt protein secretion (2); regulation of trans-synaptic signaling (255)
